Mmd
Mus musculus, miEAA, miRTarBase mature

microRNAs (6):
mmu-miR-136-5p mmu-miR-206-3p mmu-miR-362-5p mmu-miR-124-3p mmu-miR-9-5p mmu-miR-15a-5p
